increased skin squamous cell carcinoma incidence
Mus musculus, Mouse Genome Informatics, Mammalian Phenotype annotations of single-gene genotypes

greater than the expected number of a skin carcinoma derived from stratified squamous epithelium, occurring in a specific population in a given time period

Identifier: MP:0009704
Parent terms: is a increased squamous cell carcinoma incidence; is a increased skin tumor incidence

Genes whose perturbation gives this phenotype (3):
- Chuk (conserved helix-loop-helix ubiquitous kinase): Chuk<tm2Yhu>/Chuk<tm2Yhu> PMID:23597566
- Rint1 (RAD50 interactor 1): Rint1<tm1Whl>/Rint1<+> PMID:17470549
- Xpa (xeroderma pigmentosum, complementation group A): Xpa<tm1Tnka>/Xpa<tm1Tnka> PMID:7675085
